# protein/peptide distribution: abnormal (latrunculin A)

Organism: Saccharomyces cerevisiae S288C
Source: Saccharomyces Genome Database phenotype annotations

Genes whose perturbation gives this phenotype (2):
- BBC1 (Bbc1p): null, classical genetics, latrunculin A-mediated depolymerization of F-actin results in delocalization of Aim21p from actin co PMID:29467252
- FUS1 (Fus1p): null, classical genetics, alpha-factor, pheromone-induced relocalization of Fus2p-GFP to the cortex of the shmoo tip is defective when actin PMID:18474625

Parent terms: is a protein/peptide distribution: abnormal
